Organism: Gallus gallus
Source: Gene Ontology annotations
Aspect: biological process
Evidence codes: IBA biological aspect of ancestor; IEA electronic annotation

Genes annotated directly (6):
- CD36 (CD36 molecule): involved in, IBA; IEA
- ACSL1 (acyl-CoA synthetase long-chain family member 1): involved in, IEA
- SLC27A6 (solute carrier family 27 (fatty acid transporter), member 6): involved in, IBA
- SLC27A2 (solute carrier family 27 member 2): involved in, IBA
- RPS6KB1 (ribosomal protein S6 kinase B1): involved in, IEA
- SLC27A1 (solute carrier family 27 member 1): involved in, IBA; IEA

Further genes annotated to more specific terms (1):
- SLC2A1 (solute carrier family 2 member 1)

GO term: long-chain fatty acid import into cell
The directed movement of a long-chain fatty acid from outside of a cell into a cell. This may occur via transport across the plasma membrane or via endocytosis. A long-chain fatty acid has an aliphatic tail containing 13 to 22 carbons.
Identifier: GO:0044539
Synonyms: long-chain fatty acid uptake
Parent terms: is a long-chain fatty acid transport; is a import into cell; is a lipid import into cell
Child terms with annotated genes: long-chain fatty acid import across plasma membrane (3)
